Disease: anosognosia
Species: Rattus norvegicus
Database: Rat Genome Database disease ontology annotations
Description: An agnosia that is a loss of the ability to gain feedback about one's own condition or impairments.
Identifier: DOID:0060133
Synonyms: anosognosias
Parent terms: is a agnosia
Evidence codes: ISO sequence orthology

Genes annotated directly (1):
- Hgsnat (heparan-alpha-glucosaminide N-acetyltransferase): ISO from ClinVar PMID:25741868
